# Autosomal recessive anterior segment dysgenesis

Organism: Homo sapiens
Source: Orphanet rare diseases and associated genes

A rare anterior segment developmental anomaly without extraocular manifestations characterized by predominant iris and lens abnormalities, including iris hypoplasia, iris transillumination defects, ectropion uveae, corectopia, iridodonesis with ectopia lentis, and cataracts, with bilateral involvement. Increased intraocular pressure is absent in most patients.

Associated genes (1):
- CPAMD8 (C3 and PZP like alpha-2-macroglobulin domain containing 8): disease-causing germline mutation(s), PMID:27839872

Identifier: ORPHA:519388
Parent terms: is a Anterior segment developmental anomaly without extraocular manifestations
